Organism: Mus musculus
Source: CellMarker 2.0
Tissue: Skin
Condition: normal

Marker genes (2):
- Krt15 (keratin 15): experiment (PMID 32990218)
- Krt14 (keratin 14): experiment (PMID 32990218)

Cell type: Keratinocyte, Skin
Cell Ontology: CL:0000312
Papers: Lef19 expression in fibroblasts maintains developmental potential in adult skin to regenerate wounds. eLife 2020 (PMID 32990218)
